microRNA set: positive regulation of sequestering of triglyceride
Species: Homo sapiens
Database: miEAA, miRPathDB GO Biological process mature

microRNAs (1):
hsa-miR-148b-3p
